Organism: Mus musculus
Source: DIANA-TarBase v9

Targets supported by HITS-CLIP (1):
- Hipk3 (homeodomain interacting protein kinase 3)

microRNA: mmu-miR-7685-3p
